# endoplasmic reticulum protein-containing complex

Organism: Bos taurus
Source: Gene Ontology annotations
Aspect: cellular component
Evidence codes: IEA electronic annotation

A protein complex that is part of an endoplasmic reticulum.

Genes annotated directly (1):
- VCP (valosin containing protein): part of, IEA

Further genes annotated to more specific terms (111):
- UFD1 (ubiquitin recognition factor in ER associated degradation 1)
- SEL1L (SEL1L adaptor subunit of ERAD E3 ubiquitin ligase)
- PIGC (phosphatidylinositol glycan anchor biosynthesis class C)
- P4HA1 (prolyl 4-hydroxylase subunit alpha 1)
- TREX1 (three prime repair exonuclease 1)
- GANAB (glucosidase II alpha subunit)
- RYR2 (ryanodine receptor 2)
- STT3A (STT3 oligosaccharyltransferase complex catalytic subunit A)
- EMC8 (ER membrane protein complex subunit 8)
- P4HA2 (prolyl 4-hydroxylase subunit alpha 2)
- HM13 (histocompatibility minor 13)
- EMC10 (ER membrane protein complex subunit 10)
- POMT1 (protein O-mannosyltransferase 1)
- RPN1 (ribophorin I)
- PLN (phospholamban)
- EMC4 (ER membrane protein complex subunit 4)
- DDOST (dolichyl-diphosphooligosaccharide--protein glycosyltransferase non-catalytic subunit)
- EMC6 (ER membrane protein complex subunit 6)
- CAMLG (calcium modulating ligand)
- PIGY (phosphatidylinositol glycan anchor biosynthesis class Y)
- DAD1 (defender against cell death 1)
- TAPBPL (TAP binding protein like)
- OS9 (OS9 endoplasmic reticulum lectin)
- PIGK (phosphatidylinositol glycan anchor biosynthesis class K)
- RNF125 (ring finger protein 125)
- EMC2 (ER membrane protein complex subunit 2)
- A0A3Q1NMV1
- RYR1 (ryanodine receptor 1)
- EMC1 (ER membrane protein complex subunit 1)
- ERLEC1 (endoplasmic reticulum lectin 1)
- AFG2B (AFG2 AAA ATPase homolog B)
- RINT1 (RAD50 interactor 1)
- STT3B (STT3 oligosaccharyltransferase complex catalytic subunit B)
- TRAF2 (TNF receptor associated factor 2)
- G1K1P6
- POMT2 (protein O-mannosyltransferase 2)
- SDF2L1 (stromal cell derived factor 2 like 1)
- SEC11C (SEC11 homolog C, signal peptidase complex subunit)
- EXT1 (exostosin glycosyltransferase 1)
- P4HA3 (prolyl 4-hydroxylase subunit alpha 3)
- SYVN1 (synoviolin 1)
- PPIB (peptidylprolyl isomerase B)
- FKBP1A (FKBP prolyl isomerase 1A)
- PIGU (phosphatidylinositol glycan anchor biosynthesis class U)
- HSPA5 (heat shock protein family A (Hsp70) member 5)
- PDIA3 (protein disulfide isomerase family A member 3)
- TAPBP (TAP binding protein)
- SEC61B (SEC61 translocon subunit beta)
- GET1 (guided entry of tail-anchored proteins factor 1)
- ARL6IP1 (ADP ribosylation factor like GTPase 6 interacting protein 1)
- UBE2J1 (ubiquitin conjugating enzyme E2 J1)
- FAF1 (Fas associated factor 1)
- MAGT1 (magnesium transporter 1)
- RPN2 (ribophorin II)
- EMC3 (ER membrane protein complex subunit 3)
- ERN1 (endoplasmic reticulum to nucleus signaling 1)
- ERN2 (endoplasmic reticulum to nucleus signaling 2)
- OST4 (oligosaccharyltransferase complex subunit 4, non-catalytic)
- PIGA (phosphatidylinositol glycan anchor biosynthesis class A)
- TMEM258 (transmembrane protein 258)
- SPCS3 (signal peptidase complex subunit 3)
- RNF139 (ring finger protein 139)
- TAP2 (transporter 2, ATP binding cassette subfamily B member)
- INSIG1 (insulin induced gene 1)
- MZB1 (marginal zone B and B1 cell specific protein)
- ZW10 (zw10 kinetochore protein)
- EXT2 (exostosin glycosyltransferase 2)
- SEC11A (SEC11 homolog A, signal peptidase complex subunit)
- SPCS1 (signal peptidase complex subunit 1)
- SEC61G (SEC61 translocon subunit gamma)
- PIGT (phosphatidylinositol glycan anchor biosynthesis class T)
- SRPRA (SRP receptor subunit alpha)
- PIGH (phosphatidylinositol glycan anchor biosynthesis class H)
- ASNA1
- EMC7 (ER membrane protein complex subunit 7)
- MMGT1 (membrane magnesium transporter 1)
- HYOU1 (hypoxia up-regulated 1)
- P4HB (prolyl 4-hydroxylase subunit beta)
- SEC61A1 (SEC61 translocon subunit alpha 1)
- NBAS (NBAS subunit of NRZ tethering complex)
- SELENOS (selenoprotein S)
- SREBF2 (sterol regulatory element binding transcription factor 2)
- SPCS2 (signal peptidase complex subunit 2)
- SEC61A2 (SEC61 translocon subunit alpha 2)
- NPLOC4 (NPL4 homolog, ubiquitin recognition factor)
- LOC112447392 (ER membrane protein complex subunit 5-like)
- EMC9 (ER membrane protein complex subunit 9)
- OSTC (oligosaccharyltransferase complex non-catalytic subunit)
- DERL1 (derlin 1)
- UGT3A2 (UDP glycosyltransferase family 3 member A2)
- UBXN1 (UBX domain protein 1)
- UBXN7 (UBX domain protein 7)
- INSIG2 (insulin induced gene 2)
- GPAA1 (glycosylphosphatidylinositol anchor attachment 1)
- DPM2 (dolichyl-phosphate mannosyltransferase subunit 2, regulatory)
- A0A3Q1M271
- TUSC3 (tumor suppressor candidate 3)
- PIGS (phosphatidylinositol glycan anchor biosynthesis class S)
- PIGM (phosphatidylinositol glycan anchor biosynthesis class M)
- LOC539818 (ribophorin I-like)
- ALG14 (ALG14 UDP-N-acetylglucosaminyltransferase subunit)
- PRKCSH (PRKCSH beta subunit of glucosidase II)
- HAS3 (hyaluronan synthase 3)
- ELOVL6 (ELOVL fatty acid elongase 6)
- LOC781197 (signal peptidase complex subunit 1)
- AMFR (autocrine motility factor receptor)
- SRPRB (SRP receptor subunit beta)
- HSD17B12 (hydroxysteroid 17-beta dehydrogenase 12)
- A0AAA9S9I6
- LOC618733 (transporter 2, ATP-binding cassette, sub-family B (MDR/TAP)-like)
- GET3 (guided entry of tail-anchored proteins factor 3, ATPase)

Identifier: GO:0140534
Parent terms: is a protein-containing complex; part of endoplasmic reticulum
Child terms with annotated genes: glycosylphosphatidylinositol-N-acetylglucosaminyltransferase (GPI-GnT) complex (6); ER ubiquitin ligase complex (5); signal recognition particle receptor complex (2); signal peptidase complex (6); oligosaccharyltransferase complex (14); fatty acid elongase complex (2); procollagen-proline 4-dioxygenase complex (4); glucosidase II complex (2); dolichyl-phosphate-mannose-protein mannosyltransferase complex (2); SREBP-SCAP-Insig complex (3); VCP-NPL4-UFD1 AAA ATPase complex (8); luminal surveillance complex (3); endoplasmic reticulum chaperone complex (6); Derlin-1-VIMP complex (2); Derlin-1 retrotranslocation complex (8); GPI-anchor transamidase complex (5); MHC class I peptide loading complex (5); TAP complex (2); GET complex (4); UDP-N-acetylglucosamine transferase complex (5); Tapasin-ERp57 complex (2); Dsl1/NZR complex (3); translocon complex (5); EMC complex (13); ryanodine receptor complex (3); glycosylphosphatidylinositol-mannosyltransferase I complex (1); IRE1-TRAF2-ASK1 complex (3); phospholamban complex (1)
